# sulfate adenylyltransferase (ATP) activity

Organism: Mus musculus
Source: Gene Ontology annotations
Aspect: molecular function
Evidence codes: IDA direct assay; IEA electronic annotation; IMP mutant phenotype; ISO sequence orthology; ISS sequence or structural similarity

Catalysis of the reaction: sulfate + ATP + H+ = adenosine 5'-phosphosulfate + diphosphate.

Genes annotated directly (2):
- Papss1 (3'-phosphoadenosine 5'-phosphosulfate synthase 1): enables, IDA PMID:12414806; IDA (part of 3'-phosphoadenosine 5'-phosphosulfate biosynthetic process) PMID:7493984; IDA (part of 3'-phosphoadenosine 5'-phosphosulfate biosynthetic process) PMID:9545271; IEA; 2 more
- Papss2 (3'-phosphoadenosine 5'-phosphosulfate synthase 2): enables, IDA PMID:10559207; IMP PMID:230515; IEA; ISS

Identifier: GO:0004781
Synonyms: ATP:sulfate adenylyltransferase activity; sulphate adenylyltransferase (ATP) activity
Parent terms: is a sulfate adenylyltransferase activity
